Organism: Rattus norvegicus
Source: Gene Ontology annotations
Aspect: molecular function
Evidence codes: IEA electronic annotation

Genes annotated directly (2):
- Kdm6a: enables, IEA
- Uty (ubiquitously transcribed tetratricopeptide repeat containing, Y-linked): enables, IEA

Further genes annotated to more specific terms (25):
- Kdm2a
- Kdm5c
- Jmjd6
- Kdm5b
- Kdm1b
- Phf2 (PHD finger protein 2)
- Kdm6b
- Kdm4b
- Riox1 (ribosomal oxygenase 1)
- Phf8 (PHD finger protein 8)
- Kdm1a
- Jmjd1c (jumonji domain containing 1C)
- Kdm2b
- Hr
- Kdm5a
- Kdm8
- Kdm3a
- Kdm4d
- Kdm4c
- Kdm5d
- Kdm3b
- Kdm4a
- Kdm7a
- Phf8l (PHD finger protein 8 like)
- Riox2 (ribosomal oxygenase 2)

GO term: histone H3 demethylase activity
Catalysis of the removal of a methyl group from a modified lysine residue of the histone H3 protein. This is a dioxygenase reaction that is dependent on Fe(II) and 2-oxoglutarate.
Identifier: GO:0141052
Parent terms: is a histone demethylase activity
Child terms with annotated genes: histone H3K4 demethylase activity (8); histone H3K9 demethylase activity (13); histone H3R2 demethylase activity (1); histone H3K36 demethylase activity (11); histone H3K27me2/H3K27me3 demethylase activity (5)
